# integral component of endoplasmic reticulum membrane

Organism: Homo sapiens
Source: Harmonizome dataset COMPARTMENTS Curated Protein Localization Evidence Scores
Set type: cellular component
Association: protein-cellular component associations by integrating evidence from manual literature curation
Measurement: association by literature curation

The component of the endoplasmic reticulum membrane consisting of gene products and protein complexes that have some part that penetrates at least one leaflet of the membrane bilayer. This component includes gene products that are buried in the bilayer with no exposure outside the bilayer. (Gene Ontology, GO_0030176)

Genes (107):
- CLN3 (CLN3 lysosomal/endosomal transmembrane protein, battenin)
- DERL2 (derlin 2)
- DERL3 (derlin 3)
- SPPL2A (signal peptide peptidase like 2A)
- SPPL2C (signal peptide peptidase like 2C)
- SPPL2B (signal peptide peptidase like 2B)
- SLC37A4 (solute carrier family 37 member 4)
- GPAA1 (glycosylphosphatidylinositol anchor attachment 1)
- INSIG1 (insulin induced gene 1)
- G6PC1 (glucose-6-phosphatase catalytic subunit 1)
- DERL1 (derlin 1)
- EMC4 (ER membrane protein complex subunit 4)
- CREB3 (cAMP responsive element binding protein 3)
- DHRS9 (dehydrogenase/reductase 9)
- EMC9 (ER membrane protein complex subunit 9)
- EMC8 (ER membrane protein complex subunit 8)
- EMC3 (ER membrane protein complex subunit 3)
- EMC2 (ER membrane protein complex subunit 2)
- EMC1 (ER membrane protein complex subunit 1)
- EMC7 (ER membrane protein complex subunit 7)
- EMC6 (ER membrane protein complex subunit 6)
- SREBF2 (sterol regulatory element binding transcription factor 2)
- ASPH (aspartate beta-hydroxylase)
- MMGT1 (membrane magnesium transporter 1)
- DOLK (dolichol kinase)
- UBXN8 (UBX domain protein 8)
- INSIG2 (insulin induced gene 2)
- TAPBP (TAP binding protein)
- ELOVL4 (ELOVL fatty acid elongase 4)
- ELOVL1 (ELOVL fatty acid elongase 1)
- TECR (trans-2,3-enoyl-CoA reductase)
- SPCS1 (signal peptidase complex subunit 1)
- SELENOS (selenoprotein S)
- PIGU (phosphatidylinositol glycan anchor biosynthesis class U)
- MARCHF6 (membrane associated ring-CH-type finger 6)
- ERN1 (endoplasmic reticulum to nucleus signaling 1)
- EMC10 (ER membrane protein complex subunit 10)
- RTN4 (reticulon 4)
- RTN2 (reticulon 2)
- SARAF (store-operated calcium entry associated regulatory factor)
- PIGK (phosphatidylinositol glycan anchor biosynthesis class K)
- PIGS (phosphatidylinositol glycan anchor biosynthesis class S)
- PIGT (phosphatidylinositol glycan anchor biosynthesis class T)
- ACER3 (alkaline ceramidase 3)
- ANKLE2 (ankyrin repeat and LEM domain containing 2)
- ESYT1 (extended synaptotagmin 1)
- BSCL2 (BSCL2 lipid droplet biogenesis associated, seipin)
- HM13 (histocompatibility minor 13)
- TAP2 (transporter 2, ATP binding cassette subfamily B member)
- TAP1 (transporter 1, ATP binding cassette subfamily B member)
- AMFR (autocrine motility factor receptor)
- SLC27A5 (solute carrier family 27 member 5)
- SLC27A2 (solute carrier family 27 member 2)
- RTN1 (reticulon 1)
- SPPL3 (signal peptide peptidase like 3)
- STIM1 (stromal interaction molecule 1)
- DCSTAMP (dendrocyte expressed seven transmembrane protein)
- SAMD8 (sterile alpha motif domain containing 8)
- ABCB9 (ATP binding cassette subfamily B member 9)
- SGPL1 (sphingosine-1-phosphate lyase 1)
- DPAGT1 (dolichyl-phosphate N-acetylglucosaminephosphotransferase 1)
- BNIP1 (BCL2 interacting protein 1)
- EXT1 (exostosin glycosyltransferase 1)
- RHBDD1 (rhomboid domain containing 1)
- WFS1 (wolframin ER transmembrane glycoprotein)
- HLA-F (major histocompatibility complex, class I, F)
- HLA-DQB1 (major histocompatibility complex, class II, DQ beta 1)
- HLA-DQB3 (major histocompatibility complex, class II, DQ beta 3)
- HLA-DQB2 (major histocompatibility complex, class II, DQ beta 2)
- SEC61A1 (SEC61 translocon subunit alpha 1)
- HSPA5 (heat shock protein family A (Hsp70) member 5)
- HLA-DRA (major histocompatibility complex, class II, DR alpha)
- LRIT1 (leucine rich repeat, Ig-like and transmembrane domains 1)
- HLA-B (major histocompatibility complex, class I, B)
- HLA-A (major histocompatibility complex, class I, A)
- HLA-G (major histocompatibility complex, class I, G)
- DOLPP1 (dolichyldiphosphatase 1)
- HLA-DQA1 (major histocompatibility complex, class II, DQ alpha 1)
- HLA-DQA2 (major histocompatibility complex, class II, DQ alpha 2)
- CALR (calreticulin)
- HLA-DPA1 (major histocompatibility complex, class II, DP alpha 1)
- BCAP31 (B cell receptor associated protein 31)
- PKD2 (polycystin 2, transient receptor potential cation channel)
- MBOAT4 (membrane bound ghrelin O-acyltransferase MBOAT4)
- FITM2 (fat storage inducing transmembrane protein 2)
- CANX (calnexin)
- HLA-C (major histocompatibility complex, class I, C)
- HLA-DRB3 (major histocompatibility complex, class II, DR beta 3)
- HLA-DRB1 (major histocompatibility complex, class II, DR beta 1)
- HLA-DRB4 (major histocompatibility complex, class II, DR beta 4)
- EDEM1 (ER degradation enhancing alpha-mannosidase like protein 1)
- HLA-DPB1 (major histocompatibility complex, class II, DP beta 1)
- CD74 (CD74 molecule)
- DPM3 (dolichyl-phosphate mannosyltransferase subunit 3, regulatory)
- HLA-DRB5 (major histocompatibility complex, class II, DR beta 5)
- HLA-E (major histocompatibility complex, class I, E)
- DGAT2 (diacylglycerol O-acyltransferase 2)
- UPK2 (uroplakin 2)
- FITM1 (fat storage inducing transmembrane protein 1)
- PORCN (porcupine O-acyltransferase)
- ELOVL6 (ELOVL fatty acid elongase 6)
- RRBP1 (ribosome binding protein 1)
- IRAG2 (inositol 1,4,5-triphosphate receptor associated 2)
- SACM1L (SAC1 like phosphatidylinositide phosphatase)
- DPM2 (dolichyl-phosphate mannosyltransferase subunit 2, regulatory)
- SSR3 (signal sequence receptor subunit 3)
- FKBP8 (FKBP prolyl isomerase 8)
